Cell type: Neutrophil, Molar
Species: Homo sapiens
Database: CellMarker 2.0
Cell Ontology: CL:0000775
Papers: A single-cell interactome of human tooth germ from growing third molar elucidates signaling networks regulating dental development. Cell & bioscience 2021 (PMID 34600587)
Tissue: Molar
Condition: normal

Marker genes (1):
- S100A9 (S100 calcium binding protein A9): experiment (PMID 34600587)
